# ZBED4 (zinc finger BED-type containing 4)

Organism: Homo sapiens
Source: ChEA3 tissue library, pancreas
Content: genes co-expressed with the factor in samples of this tissue

Co-expressed genes (299):
VANGL1, ZBTB39, WWC2, TET3, PRDM10, TGIF2, RBM15B, PLEKHA8, MEX3A, IGSF3, AMMECR1L, AMER1, DBN1, CBX2, CCNJ, CAMSAP1, PCDHB2, TRIM24, SLC38A1, THPO, CADM4, KDM5B, IGF2BP1, ZNF286A, NFRKB,
RYK, COL4A6, FRAS1, UBTD2, ADGRA3, USP22, STK35, NDST1, AC125232.1, KDM1A, COL4A5, RCC2, SERTAD2, PTPRG, KDM6A, E2F3, CAVIN4, TCF12, FBP2, LYPD6, CBS, FZD5, MAML1, TSSK6, CCNJL,
ANO4, CLDN6, NHSL1, TBC1D16, ADGRL2, DDX42, ACTG1, PLS3, IDE, ATP11C, ZNF48, KRAS, MEX3C, DIPK2A, SMO, LAMA1, HIC2, AJUBA, ADAMTS16, CKAP4, SPTAN1, DNMT3B, UBQLN4, GLTPD2, CNOT6,
CDH2, GRIP1, ADAM17, TCF3, ARL5B, PBX2, SYCP2L, RHOQP1, CNOT11, NUAK1, SINHCAF, KHDRBS1, KIRREL1, YWHAZ, ZDHHC20, KCNN1, LRRN1, ANOS1, CDK2, MSH6, PTBP1, GMNC, FZD2, CD276, AC104131.1,
QKI, SPTBN1, KHSRP, KIAA1191, HTR1E, YAP1, FAM171A1, FZD8, HNRNPUL1, CDH6, RPL23AP64, NONO, SEPHS1, ADGRL3, STK26, HNRNPA0, ZBTB2, HNRNPU, EEF2, ARID3B, CASTOR2, YTHDF1, PCDHGB4, SSC4D, TMEM123,
DAG1, NACC1, TLK2, ENC1, JAG1, QRICH1, NTN3, SLC38A12, AMOT, POC1B-GALNT4, ZBTB34, EPHB4, PPP2R3A, RIC1, MFHAS1, FOXO3B, RCN1, KDM4A, PHGDH, SH3BP4, LRRC59, PHF24, SERINC5, CABLES2, LYPD1,
FOXA1, ENAH, AMOTL2, MEIS3P2, CASK, ZNF629, GPR161, SLC2A3, SMARCC1, E2F5, PLCD1, GATAD2A, FOXK2, UBE2G1, IGDCC4, TUBB3, GLDC, MYH9, RPS6KB1, NFYA, IREB2, FZD7, SLC49A4, ASXL1, NLGN4X,
XXYLT1, PARD6G, LIN28B, BEND3, TEAD2, SLC67A2, NXPH2, HAUS6, SLC16A1, ANKRD52, LPCAT1, ACRV1, SAP130, SBK1, MVB12B, PRTG, CTPS2, KIAA1549, RAD21L1, CXADRP3, TOPBP1, SMARCD1, KIAA0753, CUX2, TNFAIP1,
MRS2, SUMO1P4, KDM3B, CUL1, HNRNPH1, FBN3, EIF4G1, MSANTD3-TMEFF1, RP11-745A24.1, ANKRD61, LRP6, ARHGAP42, SPINDOC, ADGRG6, ANKRD1, RSPH4A, ZNF740, TLE1, ULBP3, EXOC7, IRS1, PRICKLE1, LAMB1, TAF4, PPIHP1,
SCYL2, OSBPL9, DPY19L3, RHOU, GALNT2, SPRY2, TNFRSF10B, RP5-1155K23.4, USP28, LDHB, SCUBE3, LRRC7, PRRG1, RBM12, AGPS, PKP2, HSPA8P15, PRRC2B, LBR, HNRNPK, MOB1A, GTF2IP4, C11orf91, F2RL1, SPRING1,
EEF1A1P2, PDIA5, KIAA1671, PLAGL2, ABL1, CBX1, PROSER1, RTN4R, PABPC1P10, CTXN1, DLG5, NRAS, HMGA2, FAM89A, JADE3, RP11-106M3.5, LAMC1, NT5C2, CAPRIN1, CCNK, HDAC2, RAB34, KLHL5, TOB2, PURG,
LLGL1, NCK2, PATZ1, SEPTIN10, FGFRL1, TLE1P1, ATP11B, SLC25A6P2, PLPPR3, TRIM71, CCDC85C, SLC35A2, C5, GABRA2, NF1P8, GALNT1, PCDHA12, ARID3A, MPZL1, ZBTB12, MYCN, TYRO3, CLDN19, NAALAD2
